Carcinoma hepatocellular hbv-related
Homo sapiens, miEAA, MNDR precursor

microRNAs (4):
hsa-mir-602, hsa-let-7c, hsa-mir-183, hsa-mir-96
